nucleobase-containing small molecule metabolic process
Homo sapiens, Harmonizome dataset GO Biological Process Annotations 2015

The cellular chemical reactions and pathways involving a nucleobase-containing small molecule: a nucleobase, a nucleoside, or a nucleotide. (Gene Ontology, GO_0055086)

Link: http://amigo.geneontology.org/amigo/term/GO:0055086
Set type: biological process

Genes (422):
ATP6V0A2, ACOT7, TRMT61B, ENTPD8, NMNAT1, ATP5MGL, ADA2, DLG3, PUDP, NADK, GMPR, AMD1, ADK, ATIC, MPI, AK5, ATP6V1B1, GUCY1B1, ALDOA, BPNT1, UQCRB, ENTPD4, APRT, DPAGT1, NMRK1,
MAPDA, CASK, KARS1, SULT4A1, MAT1A, PPCDC, ATP5PO, OSGEPL1, SURF1, MDH2, QTRT1, ADSS1, TK2, ACACB, APOBEC3H, NPR2, BHMT2, AK3, NPPA, MAPK1, NMRK2, PANK4, MAT2B, AMPD1, ATP5F1A,
MTO1, PDE3B, SAMHD1, NT5C, CAT, CNP, QPRT, UGDH, NAXE, MACROD1, PDE2A, RORA, ALDOB, HINT1, NME6, UGGT1, NT5C3B, GFPT2, ENPP4, OCLN, GCK, DNPH1, PGM3, PNP, PDE3A,
RRM2, CMPK2, SULT1C4, PGD, DNMT3A, GFPT1, TKT, UPP1, KYNU, SULT1E1, MTHFD2L, TCIRG1, G6PD, NUDT3, GPX1, GNMT, PAPSS2, NUDT18, TYMS, NUDT15, GMPR2, PRPS1, TK1, UQCRC1, NME4,
UCKL1, TP53RK, UAP1, ATP7A, ATP6V0A1, ATP2B2, CGAS, IDH3B, SLC35B2, TBPL1, ADCY8, NT5C2, MPP2, PDE4C, PDE4D, ADCY9, ACACA, AHCY, PMM2, ENPP3, AHCYL1, HTR2B, PDE4B, PDE7B, PFAS,
GMPPA, ADCY2, FXN, AK6, PDE1A, MPG, PANK3, VPS9D1, ACLY, PRKAG2, TXN, AK1, ATP5PF, SHMT1, PDE5A, H6PD, ENPP1, ENTPD2, ENTPD1, ATP5MF, ATP5PB, UCK2, PCK2, MACROD2, CMPK1,
LDHB, NUDT4, CARD11, ATP5F1C, NAMPT, ATP5MG, PGLS, AK9, TYMP, FMO1, SULT1B1, NUDT9, ADM, UXS1, DHFR2, RP2, HIBADH, RFK, OGA, PDE6A, RAMP2, NUDT7, AMPD3, PANK2, NT5C3A,
MAGI3, ALDH6A1, CHCHD10, FIGNL1, DPYS, MTAP, DNMT3B, NT5M, BAD, ADORA2A, ADA, PRPSAP1, TALDO1, PDE8A, TPI1, DPYD, CTPS1, DLG1, ADSS2, CSGALNACT1, GMPPB, GLYR1, SULT2B1, ADSL, PDE6B,
MPP3, TXNRD1, GDA, PDE11A, NME7, SULT1A2, HMGCR, ATP6V1A, MT-CO1, ATP5ME, GMDS, UGP2, CALCRL, MUTYH, UCN2, APOBEC3F, IDH1, GPD1L, ASPDH, PMM1, SLC35B3, NME8, GUCY2D, ACP3, GMPS,
ATP5MC1, UGGT2, ATP5MC3, PRPS1L1, NME1, CTPS2, TJP2, GNPNAT1, FMO2, PPCS, AQP1, RRM1, MCCC2, NMNAT2, PRPS2, APOBEC2, ME1, UQCRC2, TP53I3, ADCY1, IMPDH1, UQCRH, MPP1, IMPDH2, MTHFR,
UCK1, ENTPD5, RPIA, DERA, PANK1, AK2, PDE1B, ATP5F1B, MTHFD1, TGFB1, ATP5F1E, B4GALNT2, KMO, PTHLH, OGG1, NPPB, MGAT1, ERH, XDH, SULT2A1, DCTPP1, ENTPD3, DCK, NPR1, MDH1,
DMAC2L, UNG, SLC26A1, UPRT, NAPRT, PRTFDC1, DHFR, GUCY1A2, GUCY2C, GALT, UPB1, FUT8, ATP6V1B2, PNKP, APOBEC1, OARD1, NADSYN1, BHMT, TDG, MT-ATP8, TET2, PKLR, ATP5MC2, GART, CAD,
ADCY7, GSR, SLC35D1, MCEE, RRM2B, PRPSAP2, DLG2, ATP5PD, GUCA2B, APOBEC3C, MLYCD, RPE, MRI1, GUCY1A1, REXO2, NTHL1, PTGS2, GARS1, ATP6V0A4, ATP5F1D, DLG4, NADK2, SMARCAD1, AGXT2, DCXR,
UMPS, NSF, NUDT16, NME5, PDE10A, GFUS, AK8, RNASEH2B, TGDS, SULT1A1, ADCY6, SMUG1, NDUFA10, MSH2, DTYMK, SLC25A25, SLC35A3, KCNAB2, ADCY4, HAAO, NT5E, AK7, ADCY5, PTGIS, ADCY10,
CYB5R4, NME9, GLRX, AFMID, CACNB4, AICDA, NPPC, TEFM, CRMP1, PDE7A, TAAR1, ADCY3, UPP2, NDUFS1, LDHC, DPM1, SLC26A2, PTH, MT-ATP6, NUDT1, NOX1, PDE8B, DHODH, NME3, DGUOK,
DPYSL4, MAT2A, PAICS, NUDT5, URAD, QTRT2, HTR2C, FHIT, PDE4A, ITPA, DPYSL5, NAXD, NT5C1A, NIPSNAP2, RPEL1, CDA, FLAD1, PTGDR, ADCYAP1, GUK1, DUT, PPAT, MBD4, EXTL2, PAPSS1,
SULT1C2, STOML2, DPYSL2, SLC25A13, CROT, AMPD2, COASY, DCAKD, HPRT1, NMNAT3, AHCYL2, GNE, GPD1, NUDT12, CTNS, DPYSL3, APIP, OGDH, GUCY2F, OSGEP, DCTD, APOBEC3G
